Disease: acromicric dysplasia
Species: Mus musculus
Database: Alliance of Genome Resources disease annotations
Description: An osteochondrodysplasia characterized by autosomal dominant inheritance of severe short stature, short hands and feet, joint limitations, mild facial anomalies, skin thickening, and bone abnormalities including delayed bone age, cone-shaped epiphyses, shortened long tubular bones, and ovoid vertebral bodies that has material basis in heterozygous mutation in FBN1 on 15q21.1.
Identifier: DOID:0111243
Synonyms: ACMICD; acromicric skeletal dysplasia; geleophysic dwarfism
Parent terms: is a osteochondrodysplasia; is a Congenital Limb Deformities
Child terms with annotated genes: geleophysic dysplasia (3)
Evidence codes: IEA electronic annotation

Associated genes (1):
- Fbn1 (fibrillin 1): implicated via orthology, IEA based on FBN1 (Hsa)

Further genes annotated to more specific terms (2):
Adamtsl2, Ltbp3
